Organism: Homo sapiens
Source: miEAA, MNDR precursor

microRNAs (151):
hsa-mir-222, hsa-mir-149, hsa-mir-200b, hsa-mir-369, hsa-mir-617, hsa-mir-654, hsa-mir-193a, hsa-mir-127, hsa-mir-524, hsa-mir-411, hsa-mir-15a, hsa-mir-212, hsa-mir-22, hsa-mir-23b, hsa-mir-29b-1, hsa-mir-142, hsa-mir-31, hsa-mir-769, hsa-mir-374b, hsa-mir-380, hsa-mir-671, hsa-mir-221, hsa-mir-126, hsa-mir-488, hsa-mir-34a,
hsa-mir-548c, hsa-mir-200c, hsa-mir-497, hsa-mir-185, hsa-mir-99b, hsa-let-7c, hsa-mir-744, hsa-mir-377, hsa-mir-381, hsa-mir-188, hsa-mir-585, hsa-mir-154, hsa-mir-455, hsa-mir-106b, hsa-mir-144, hsa-mir-520e, hsa-mir-523, hsa-mir-340, hsa-mir-199b, hsa-let-7g, hsa-mir-155, hsa-mir-519d, hsa-mir-432, hsa-mir-373, hsa-mir-302c,
hsa-mir-208b, hsa-let-7i, hsa-let-7a-2, hsa-let-7b, hsa-mir-629, hsa-mir-183, hsa-mir-337, hsa-mir-483, hsa-mir-525, hsa-mir-130b, hsa-mir-490, hsa-mir-874, hsa-mir-200a, hsa-mir-501, hsa-let-7a-1, hsa-mir-182, hsa-mir-96, hsa-mir-1238, hsa-let-7a-3, hsa-mir-210, hsa-mir-510, hsa-let-7f-1, hsa-mir-136, hsa-mir-139, hsa-mir-151a,
hsa-mir-15b, hsa-mir-574, hsa-mir-181c, hsa-mir-20a, hsa-mir-552, hsa-mir-625, hsa-mir-493, hsa-mir-143, hsa-mir-363, hsa-mir-361, hsa-mir-506, hsa-mir-489, hsa-mir-551b, hsa-mir-561, hsa-mir-140, hsa-let-7f-2, hsa-mir-148a, hsa-mir-509-3, hsa-mir-18a, hsa-mir-30a, hsa-mir-370, hsa-mir-186, hsa-mir-513b, hsa-mir-431, hsa-mir-450a-1,
hsa-mir-10b, hsa-mir-214, hsa-mir-145, hsa-mir-410, hsa-mir-107, hsa-mir-146a, hsa-mir-30c-1, hsa-mir-34b, hsa-mir-299, hsa-mir-520f, hsa-mir-32, hsa-mir-503, hsa-mir-335, hsa-mir-16-1, hsa-mir-141, hsa-mir-520c, hsa-mir-570, hsa-let-7e, hsa-mir-770, hsa-mir-376c, hsa-mir-191, hsa-mir-657, hsa-mir-487b, hsa-mir-134, hsa-mir-17,
hsa-mir-26b, hsa-mir-513c, hsa-mir-548b, hsa-mir-542, hsa-mir-576, hsa-mir-132, hsa-mir-122, hsa-mir-382, hsa-mir-192, hsa-let-7d, hsa-mir-433, hsa-mir-208a, hsa-mir-29a, hsa-mir-424, hsa-mir-508, hsa-mir-150, hsa-mir-93, hsa-mir-491, hsa-mir-21, hsa-mir-30b, hsa-mir-205, hsa-mir-520b, hsa-mir-582, hsa-mir-202, hsa-mir-592,
hsa-mir-885

microRNA set: Pituitary neoplasms
